Pathway: IL 9 signaling pathway
Species: Rattus norvegicus
Database: Wikipathways, Enrichment Map gene sets
Identifier: WP8

Genes (22):
- Akt1 (AKT serine/threonine kinase 1)
- Cxhxorf65 (similar to human chromosome X open reading frame 65)
- Grb2 (growth factor receptor bound protein 2)
- Il2rg (interleukin 2 receptor subunit gamma)
- Il9 (interleukin 9)
- Il9r (interleukin 9 receptor)
- Irs2 (insulin receptor substrate 2)
- Jak1 (Janus kinase 1)
- Jak3 (Janus kinase 3)
- Kat5 (lysine acetyltransferase 5)
- Map2k1 (mitogen activated protein kinase kinase 1)
- Map2k2 (mitogen activated protein kinase kinase 2)
- Mapk1 (mitogen activated protein kinase 1)
- Mapk3 (mitogen activated protein kinase 3)
- Pik3r1 (phosphoinositide-3-kinase regulatory subunit 1)
- Ptpn11 (protein tyrosine phosphatase, non-receptor type 11)
- Shc1 (SHC adaptor protein 1)
- Socs3 (suppressor of cytokine signaling 3)
- Stat3 (signal transducer and activator of transcription 3)
- Stat5a (signal transducer and activator of transcription 5A)
- Stat5b (signal transducer and activator of transcription 5B)
- Vcp (valosin-containing protein)
